Organism: Mus musculus
Source: miEAA, miRWalk GO mature

microRNAs (3):
- mmu-miR-541-5p
- mmu-miR-7b-5p
- mmu-miR-297a-5p

microRNA set: GO0047555 3 5 cyclic gmp phosphodiesterase activity
